Conus tinianus: curated Gene Ontology annotations
Source: UniProt-GOA
Evidence codes: EXP inferred from experiment

extracellular region (cellular component, GO:0005576)
- P0CI05 (Alpha-conotoxin TiIA): located in, EXP PMID:20933537
